Set: Beta Cells
Species: Homo sapiens
Database: Enrichr library PanglaoDB Augmented 2021
Set type: marker genes of a cell type
Resource: https://panglaodb.se/

Genes (145):
- RIPPLY2 (ripply transcriptional repressor 2)
- UBE2QL1 (ubiquitin conjugating enzyme E2 QL1)
- CELF4 (CUGBP Elav-like family member 4)
- PAX6 (paired box 6)
- PTPRT (protein tyrosine phosphatase receptor type T)
- MAFA (MAF bZIP transcription factor A)
- CHGA (chromogranin A)
- DLK1 (delta like non-canonical Notch ligand 1)
- TCEAL5 (transcription elongation factor A like 5)
- CNTN1 (contactin 1)
- CA10 (carbonic anhydrase 10 (inactive))
- SULT4A1 (sulfotransferase family 4A member 1)
- PIR (pirin)
- UNC79 (unc-79 subunit of NALCN channel complex)
- PCSK2 (proprotein convertase subtilisin/kexin type 2)
- TGFBR3 (transforming growth factor beta receptor 3)
- HMGCLL1 (3-hydroxy-3-methylglutaryl-CoA lyase like 1)
- ROBO2 (roundabout guidance receptor 2)
- LY6H (lymphocyte antigen 6 family member H)
- SHISA6 (shisa family member 6)
- CPLX2 (complexin 2)
- NEUROD1 (neuronal differentiation 1)
- MAFB (MAF bZIP transcription factor B)
- CDH22 (cadherin 22)
- SCG3 (secretogranin III)
- PLPPR1 (phospholipid phosphatase related 1)
- PAK3 (p21 (RAC1) activated kinase 3)
- GABRB3 (gamma-aminobutyric acid type A receptor subunit beta3)
- EDARADD (EDAR associated via death domain)
- ELAVL3 (ELAV like RNA binding protein 3)
- STXBP5 (syntaxin binding protein 5)
- PHYHIPL (phytanoyl-CoA 2-hydroxylase interacting protein like)
- GCGR (glucagon receptor)
- CFC1 (cryptic, EGF-CFC family member 1)
- SLC8A2 (solute carrier family 8 member A2)
- ASTN1 (astrotactin 1)
- FFAR2 (free fatty acid receptor 2)
- CD40 (CD40 molecule)
- PROX1 (prospero homeobox 1)
- DPP6 (dipeptidyl peptidase like 6)
- PAK5 (p21 (RAC1) activated kinase 5)
- NOVA1 (NOVA alternative splicing regulator 1)
- SH3GL2 (SH3 domain containing GRB2 like 2, endophilin A1)
- TCEAL2 (transcription elongation factor A like 2)
- CXXC4 (CXXC finger protein 4)
- MAPK4 (mitogen-activated protein kinase 4)
- PAX4 (paired box 4)
- FXYD2 (FXYD domain containing ion transport regulator 2)
- BMP5 (bone morphogenetic protein 5)
- ADCYAP1 (adenylate cyclase activating polypeptide 1)
- HOPX (HOP homeobox)
- UNC5D (unc-5 netrin receptor D)
- ISL1 (ISL LIM homeobox 1)
- SST (somatostatin)
- JPH3 (junctophilin 3)
- KIF1A (kinesin family member 1A)
- RIMBP2 (RIMS binding protein 2)
- ACTL6B (actin like 6B)
- EFNA5 (ephrin A5)
- CTNND2 (catenin delta 2)
- SNAP25 (synaptosome associated protein 25)
- GRIA2 (glutamate ionotropic receptor AMPA type subunit 2)
- ASXL3 (ASXL transcriptional regulator 3)
- KCNK16 (potassium two pore domain channel subfamily K member 16)
- SYT4 (synaptotagmin 4)
- MEG3 (maternally expressed 3)
- ELAVL4 (ELAV like RNA binding protein 4)
- PDX1 (pancreatic and duodenal homeobox 1)
- NKX6-1 (NK6 homeobox 1)
- RAPGEF4 (Rap guanine nucleotide exchange factor 4)
- ADGRB3 (adhesion G protein-coupled receptor B3)
- DUSP26 (dual specificity phosphatase 26)
- SEZ6L (seizure related 6 homolog like)
- SERTM1 (serine rich and transmembrane domain containing 1)
- ADGRA1 (adhesion G protein-coupled receptor A1)
- INS (insulin)
- MAPK10 (mitogen-activated protein kinase 10)
- SYP (synaptophysin)
- INSM1 (INSM transcriptional repressor 1)
- AMER3 (APC membrane recruitment protein 3)
- CADPS (calcium dependent secretion activator)
- CAMK2B (calcium/calmodulin dependent protein kinase II beta)
- CACNA1B (calcium voltage-gated channel subunit alpha1 B)
- SCN3B (sodium voltage-gated channel beta subunit 3)
- LSAMP (limbic system associated membrane protein)
- GAD2 (glutamate decarboxylase 2)
- LMX1A (LIM homeobox transcription factor 1 alpha)
- KCNIP1 (potassium voltage-gated channel interacting protein 1)
- NRXN1 (neurexin 1)
- CELF3 (CUGBP Elav-like family member 3)
- SVOP (SV2 related protein)
- FGF12 (fibroblast growth factor 12)
- NPTX2 (neuronal pentraxin 2)
- CSRNP3 (cysteine and serine rich nuclear protein 3)
- PCSK1 (proprotein convertase subtilisin/kexin type 1)
- NKX2-2 (NK2 homeobox 2)
- CLVS2 (clavesin 2)
- RBFOX1 (RNA binding fox-1 homolog 1)
- PCP4 (Purkinje cell protein 4)
- MAP6 (microtubule associated protein 6)
- NTRK1 (neurotrophic receptor tyrosine kinase 1)
- PCDH17 (protocadherin 17)
- PFKFB2 (6-phosphofructo-2-kinase/fructose-2,6-biphosphatase 2)
- EZH1 (enhancer of zeste 1 polycomb repressive complex 2 subunit)
- SNAP91 (synaptosome associated protein 91)
- STMN2 (stathmin 2)
- SLC17A6 (solute carrier family 17 member 6)
- CHGB (chromogranin B)
- KCNB2 (potassium voltage-gated channel subfamily B member 2)
- GRIA4 (glutamate ionotropic receptor AMPA type subunit 4)
- GJD2 (gap junction protein delta 2)
- IGSF21 (immunoglobin superfamily member 21)
- SLC2A2 (solute carrier family 2 member 2)
- SLC30A8 (solute carrier family 30 member 8)
- SMAD9 (SMAD family member 9)
- RAB3C (RAB3C, member RAS oncogene family)
- LRRTM1 (leucine rich repeat transmembrane neuronal 1)
- SIX2 (SIX homeobox 2)
- RGS16 (regulator of G protein signaling 16)
- TMEM196 (transmembrane protein 196)
- NPY (neuropeptide Y)
- CASR (calcium sensing receptor)
- VSTM2A (V-set and transmembrane domain containing 2A)
- ST8SIA3 (ST8 alpha-N-acetyl-neuraminide alpha-2,8-sialyltransferase 3)
- IGF2 (insulin like growth factor 2)
- CNTN4 (contactin 4)
- NOVA2 (NOVA alternative splicing regulator 2)
- NKX6-2 (NK6 homeobox 2)
- G6PC2 (glucose-6-phosphatase catalytic subunit 2)
- RIMS1 (regulating synaptic membrane exocytosis 1)
- SCGB2A1 (secretoglobin family 2A member 1)
- WSCD2 (WSC domain sialate O sulfotransferase 2)
- CADM2 (cell adhesion molecule 2)
- HAMP (hepcidin antimicrobial peptide)
- NFASC (neurofascin)
- NOL4 (nucleolar protein 4)
- LRRC4C (leucine rich repeat containing 4C)
- SIX3 (SIX homeobox 3)
- IAPP (islet amyloid polypeptide)
- SCGN (secretagogin, EF-hand calcium binding protein)
- ERO1B (endoplasmic reticulum oxidoreductase 1 beta)
- ABCC8 (ATP binding cassette subfamily C member 8)
- KCNC1 (potassium voltage-gated channel subfamily C member 1)
- TMEM179 (transmembrane protein 179)
- SYT13 (synaptotagmin 13)
